# cybb

Organism: Homo sapiens
Source: Harmonizome dataset GeneRIF Biological Term Annotations
Set type: biological term
Association: gene-biological term associations from literature-supported statements describing functions of genes
Measurement: association by literature curation

cytochrome b-245, beta polypeptide. Cytochrome b (-245) is composed of cytochrome b alpha (CYBA) and beta (CYBB) chain. It has been proposed as a primary component of the microbicidal oxidase system of phagocytes. CYBB deficiency is one of five described biochemical defects associated with chronic granulomatous disease (CGD). In this disorder, there is decreased activity of phagocyte NADPH oxidase; neutrophils are able to phagocytize bacteria but cannot kill them in the phagocytic vacuoles. The cause of the killing defect is an inability to increase the cell's respiration and consequent failure to deliver activated oxygen into the phagocytic vacuole. [provided by RefSeq, Jul 2008] (NCBI Entrez Gene Database, 1536)

Genes (11):
CYBA, CYBB, GPX4, HOXA10, HOXA9, MEIS1, NCF1, NCF2, NFKB1, NUP98, TMF1
